Organism: Homo sapiens
Source: MSigDB 2026.2.Hs, KEGG legacy pathways

Members (127):
- ACIN1 (apoptotic chromatin condensation inducer 1)
- ALYREF (Aly/REF export factor)
- AQR (aquarius intron-binding spliceosomal factor)
- BCAS2 (BCAS2 pre-mRNA processing factor)
- BUD31 (BUD31 spliceosome associated protein)
- CCDC12 (coiled-coil domain containing 12)
- CDC40 (cell division cycle 40)
- CDC5L (cell division cycle 5 like)
- CHERP (calcium homeostasis endoplasmic reticulum protein)
- CRNKL1 (crooked neck pre-mRNA splicing factor 1)
- CTNNBL1 (catenin beta like 1)
- CWC15 (CWC15 spliceosome associated protein)
- DDX23 (DEAD-box helicase 23)
- DDX39B (DExD-box helicase 39B)
- DDX42 (DEAD-box helicase 42)
- DDX46 (DEAD-box helicase 46)
- DDX5 (DEAD-box helicase 5)
- DHX15 (DEAH-box helicase 15)
- DHX16 (DEAH-box helicase 16)
- DHX38 (DEAH-box helicase 38)
- DHX8 (DEAH-box helicase 8)
- EFTUD2 (elongation factor Tu GTP binding domain containing 2)
- EIF4A3 (eukaryotic translation initiation factor 4A3)
- HNRNPA1 (heterogeneous nuclear ribonucleoprotein A1)
- HNRNPA1L2 (heterogeneous nuclear ribonucleoprotein A1 like 2)
- HNRNPA1P60 (heterogeneous nuclear ribonucleoprotein A1 pseudogene 60)
- HNRNPA3 (heterogeneous nuclear ribonucleoprotein A3)
- HNRNPC (heterogeneous nuclear ribonucleoprotein C)
- HNRNPK (heterogeneous nuclear ribonucleoprotein K)
- HNRNPM (heterogeneous nuclear ribonucleoprotein M)
- HNRNPU (heterogeneous nuclear ribonucleoprotein U)
- HSPA1A (heat shock protein family A (Hsp70) member 1A)
- HSPA1B (heat shock protein family A (Hsp70) member 1B)
- HSPA1L (heat shock protein family A (Hsp70) member 1 like)
- HSPA2 (heat shock protein family A (Hsp70) member 2)
- HSPA6 (heat shock protein family A (Hsp70) member 6)
- HSPA8 (heat shock protein family A (Hsp70) member 8)
- ISY1 (ISY1 spliceosome associated protein)
- LSM2 (LSM2 homolog, U6 small nuclear RNA and mRNA degradation associated)
- LSM3 (LSM3 homolog, U6 small nuclear RNA and mRNA degradation associated)
- LSM4 (LSM4 homolog, U6 small nuclear RNA and mRNA degradation associated)
- LSM5 (LSM5 homolog, U6 small nuclear RNA and mRNA degradation associated)
- LSM6 (LSM6 homolog, U6 small nuclear RNA and mRNA degradation associated)
- LSM7 (LSM7 homolog, U6 small nuclear RNA and mRNA degradation associated)
- LSM8 (LSM8 homolog, U6 small nuclear RNA associated)
- MAGOH (mago homolog, exon junction complex subunit)
- MAGOHB (mago homolog B, exon junction complex subunit)
- NCBP1 (nuclear cap binding protein subunit 1)
- NCBP2 (nuclear cap binding protein subunit 2)
- PCBP1 (poly(rC) binding protein 1)
- PHF5A (PHD finger protein 5A)
- PLRG1 (pleiotropic regulator 1)
- PPIE (peptidylprolyl isomerase E)
- PPIH (peptidylprolyl isomerase H)
- PPIL1 (peptidylprolyl isomerase like 1)
- PQBP1 (polyglutamine binding protein 1)
- PRPF18 (pre-mRNA processing factor 18)
- PRPF19 (pre-mRNA processing factor 19)
- PRPF3 (pre-mRNA processing factor 3)
- PRPF31 (pre-mRNA processing factor 31)
- PRPF38A (pre-mRNA processing factor 38A)
- PRPF38B (pre-mRNA processing factor 38B)
- PRPF4 (pre-mRNA splicing tri-snRNP complex factor PRPF4)
- PRPF40A (pre-mRNA processing factor 40A)
- PRPF40B (pre-mRNA processing factor 40B)
- PRPF6 (pre-mRNA processing factor 6)
- PRPF8 (pre-mRNA processing factor 8)
- PUF60 (poly(U) binding splicing factor 60)
- RBM17 (RNA binding motif protein 17)
- RBM22 (RNA binding motif protein 22)
- RBM25 (RNA binding motif protein 25)
- RBM8A (RNA binding motif protein 8A)
- RBMX (RNA binding motif protein X-linked)
- SART1 (spliceosome associated factor 1, recruiter of U4/U6.U5 tri-snRNP)
- SF3A1 (splicing factor 3a subunit 1)
- SF3A2 (splicing factor 3a subunit 2)
- SF3A3 (splicing factor 3a subunit 3)
- SF3B1 (splicing factor 3b subunit 1)
- SF3B2 (splicing factor 3b subunit 2)
- SF3B3 (splicing factor 3b subunit 3)
- SF3B4 (splicing factor 3b subunit 4)
- SF3B5 (splicing factor 3b subunit 5)
- SF3B6 (splicing factor 3b subunit 6)
- SLU7 (spliceosome associated SLU7)
- SMNDC1 (survival motor neuron domain containing 1)
- SNRNP200 (small nuclear ribonucleoprotein U5 subunit 200)
- SNRNP27 (small nuclear ribonucleoprotein U4/U6.U5 subunit 27)
- SNRNP40 (small nuclear ribonucleoprotein U5 subunit 40)
- SNRNP70 (small nuclear ribonucleoprotein U1 subunit 70)
- SNRPA (small nuclear ribonucleoprotein polypeptide A)
- SNRPA1 (small nuclear ribonucleoprotein polypeptide A')
- SNRPB (small nuclear ribonucleoprotein polypeptides B and B1)
- SNRPB2 (small nuclear ribonucleoprotein polypeptide B2)
- SNRPC (small nuclear ribonucleoprotein polypeptide C)
- SNRPD1 (small nuclear ribonucleoprotein D1 polypeptide)
- SNRPD2 (small nuclear ribonucleoprotein D2 polypeptide)
- SNRPD3 (small nuclear ribonucleoprotein D3 polypeptide)
- SNRPE (small nuclear ribonucleoprotein polypeptide E)
- SNRPF (small nuclear ribonucleoprotein polypeptide F)
- SNRPG (small nuclear ribonucleoprotein polypeptide G)
- SNU13 (small nuclear ribonucleoprotein 13)
- SNW1 (SNW domain containing 1)
- SRSF1 (serine and arginine rich splicing factor 1)
- SRSF10 (serine and arginine rich splicing factor 10)
- SRSF2 (serine and arginine rich splicing factor 2)
- SRSF3 (serine and arginine rich splicing factor 3)
- SRSF4 (serine and arginine rich splicing factor 4)
- SRSF5 (serine and arginine rich splicing factor 5)
- SRSF6 (serine and arginine rich splicing factor 6)
- SRSF7 (serine and arginine rich splicing factor 7)
- SRSF8 (serine and arginine rich splicing factor 8)
- SRSF9 (serine and arginine rich splicing factor 9)
- SYF2 (SYF2 pre-mRNA splicing factor)
- TCERG1 (transcription elongation regulator 1)
- THOC1 (THO complex subunit 1)
- THOC2 (THO complex subunit 2)
- THOC3 (THO complex subunit 3)
- TRA2A (transformer 2 alpha homolog)
- TRA2B (transformer 2 beta homolog)
- TXNL4A (thioredoxin like 4A)
- U2AF1 (U2 small nuclear RNA auxiliary factor 1)
- U2AF2 (U2 small nuclear RNA auxiliary factor 2)
- U2SURP (U2 snRNP associated SURP domain containing)
- USP39 (ubiquitin specific peptidase 39)
- WBP11 (WW domain binding protein 11)
- XAB2 (XPA binding protein 2)
- ZMAT2 (zinc finger matrin-type 2)

Set: KEGG_SPLICEOSOME
Spliceosome. After transcription, eukaryotic mRNA precursors contain protein-coding exons and noncoding introns. In the following splicing, introns are excised and exons are joined by a macromolecular complex, the spliceosome. The standard spliceosome is made up of five small nuclear ribonucleoproteins (snRNPs), U1, U2, U4, U5, and U6 snRNPs, and several spliceosome-associated proteins (SAPs). Spliceosomes are not a simple stable complex, but a dynamic family of particles that assemble on the mRNA precursor and help fold it into a conformation that allows transesterification to proceed. Various spliceosome forms (e.g. A-, B- and C-complexes) have been identified.
Exact source: hsa03040
